Organism: Rattus norvegicus
Source: Rat Genome Database disease ontology annotations
Evidence codes: ISO sequence orthology

Genes annotated directly (4):
- Clcn2 (chloride voltage-gated channel 2): ISO from ClinVar PMID:19191339
- Ggcx (gamma-glutamyl carboxylase): ISO from ClinVar PMID:25741868
- Proc (protein C, inactivator of coagulation factors Va and VIIIa): ISO from ClinVar PMID:11019966; ISO from CTD PMID:25748729
- Vwf (von Willebrand factor): ISO from ClinVar PMID:16985174

Further genes annotated to more specific terms (1):
Pc

Disease: Congenital Thrombotic Disease, due to Protein C Deficiency
Identifier: DOID:9006363
Synonyms: HEREDITARY THROMBOPHILIA DUE TO CONGENITAL PROTEIN C DEFICIENCY; hereditary thrombophilia, due to pc deficiency
Parent terms: is a protein C deficiency
Child terms with annotated genes: autosomal recessive thrombophilia due to protein C deficiency (2); autosomal dominant thrombophilia due to protein C deficiency (2)
